# Schistosomiasis Mansoni

Organism: Mus musculus
Source: Rat Genome Database disease ontology annotations
Evidence codes: IDA direct assay; IEP expression pattern; IMP mutant phenotype; ISO sequence orthology

Schistosomiasis caused by Schistosoma mansoni. It is endemic in Africa, the Middle East, South America, and the Caribbean and affects mainly the bowel, spleen, and liver.

Genes annotated directly (11):
- Aldh1a2 (aldehyde dehydrogenase family 1, subfamily A2): IEP PMID:22927819
- Cd40 (CD40 antigen): treatment, IMP PMID:10623823
- Cd86 (CD86 antigen): ISO PMID:17308795
- Ihh (Indian hedgehog): ISO PMID:23121638
- Il13 (interleukin 13): treatment, ISO PMID:10903803
- Map3k8 (mitogen-activated protein kinase kinase kinase 8): exacerbates, IMP PMID:27487182
- Nos2 (nitric oxide synthase 2, inducible): ISO from CTD PMID:9673227
- Sod1 (superoxide dismutase 1, soluble): ISO from CTD PMID:16564582
- Tlr9 (toll-like receptor 9): ISO from CTD PMID:19797157
- Trem1 (triggering receptor expressed on myeloid cells 1): IEP PMID:21332515
- Tslp (thymic stromal lymphopoietin): treatment, IDA PMID:22882457

Identifier: DOID:9002869
Synonyms: Schistosoma mansoni infection; Schistosoma mansoni infections; schistosoma mansoni infectious disease; SM1
Parent terms: is a intestinal schistosomiasis
